calcium oxalate nephrolithiasis
Xenopus laevis, Alliance of Genome Resources disease annotations

A nephrolithiasis that is characterized by characterized by stones composed of calcium oxalate and that has material basis in compound heterozygous mutation in the SLC26A1 gene on chromosome 4p16.

Identifier: DOID:0080652
Synonyms: calcium oxalate urolithiasis; CAON
Parent terms: is a nephrolithiasis
Child terms with annotated genes: hypophosphatemic nephrolithiasis/osteoporosis (2); X-linked nephrolithiasis type I (1)
Evidence codes: IEA electronic annotation

Associated genes (11):
- ambp.L (alpha-1-microglobulin/bikunin precursor L homeolog): marker via orthology, IEA based on AMBP (Hsa)
- bglap.S (bone gamma-carboxyglutamate protein S homeolog): marker via orthology, IEA based on BGLAP (Hsa)
- casr.S (calcium-sensing receptor S homeolog): implicated via orthology, IEA based on CASR (Hsa)
- f2.L (coagulation factor II, thrombin L homeolog): implicated via orthology, IEA based on F2 (Hsa)
- f2.S (coagulation factor II, thrombin S homeolog): implicated via orthology, IEA based on F2 (Hsa)
- fn1.L (fibronectin 1 L homeolog): implicated via orthology, IEA based on FN1 (Hsa)
- fn1.S (fibronectin 1 S homeolog): implicated via orthology, IEA based on FN1 (Hsa)
- mpo.L (myeloperoxidase L homeolog): marker via orthology, IEA based on MPO (Hsa)
- mpo.S (myeloperoxidase S homeolog): marker via orthology, IEA based on MPO (Hsa)
- slc26a1.L (solute carrier family 26 (anion exchanger), member 1 L homeolog): implicated via orthology, IEA based on SLC26A1 (Hsa)
- slc26a1.S (solute carrier family 26 (anion exchanger), member 1 S homeolog): implicated via orthology, IEA based on SLC26A1 (Hsa)

Further genes annotated to more specific terms (3):
nherf1.L, clcn5.L, nherf1.S
